Organism: Danio rerio
Source: FishEnrichr library Phenotype GeneRIF Predicted zscore
Set type: genes predicted for the term from their co-expression with genes already linked to it

Genes (59):
- ackr3b (atypical chemokine receptor 3b)
- acvrl1 (activin A receptor like type 1)
- add3a (adducin 3 (gamma) a)
- adgrg6 (adhesion G protein-coupled receptor G6)
- ajuba (ajuba LIM protein)
- amotl2a (angiomotin like 2a)
- arf5 (ADP-ribosylation factor 5)
- boc (BOC cell adhesion associated, oncogene regulated)
- cav1 (caveolin 1)
- cavin1b (caveolae associated protein 1b)
- ccdc80 (coiled-coil domain containing 80)
- cnn2 (calponin 2)
- crabp2b (cellular retinoic acid binding protein 2, b)
- creb3l2 (cAMP responsive element binding protein 3 like 2)
- crip2 (cysteine rich protein 2)
- crispld2 (cysteine rich secretory protein LCCL domain containing 2)
- cxcl18b (chemokine (C-X-C motif) ligand 18b)
- dlx3b (distal-less homeobox 3b)
- dlx5a (distal-less homeobox 5a)
- dpt (dermatopontin)
- dusp6 (dual specificity phosphatase 6)
- egr2b (early growth response 2b)
- etv4 (ETS variant transcription factor 4)
- fgf10a (fibroblast growth factor 10a)
- fosab (Fos proto-oncogene, AP-1 transcription factor subunit b)
- foxc1b (forkhead box C1b)
- gpc4 (glypican 4)
- id1 (inhibitor of DNA binding 1, HLH protein)
- itgb1a (integrin subunit beta 1a)
- jdp2b (Jun dimerization protein 2b)
- jun (Jun proto-oncogene, AP-1 transcription factor subunit)
- lfng (LFNG O-fucosylpeptide 3-beta-N-acetylglucosaminyltransferase)
- mdka (midkine a)
- mmp14a (matrix metallopeptidase 14a (membrane-inserted))
- mmp14b (matrix metallopeptidase 14b (membrane-inserted))
- mmp2 (matrix metallopeptidase 2)
- mvp (major vault protein)
- nanos1 (nanos homolog 1)
- nog2 (noggin 2)
- pard6gb (par-6 family cell polarity regulator gamma b)
- plod1a (procollagen-lysine, 2-oxoglutarate 5-dioxygenase 1a)
- rasl11b (RAS-like, family 11, member B)
- rpl36 (ribosomal protein L36)
- ryk (receptor like tyrosine kinase)
- s1pr1 (sphingosine-1-phosphate receptor 1)
- sdc2 (syndecan 2)
- sdc4 (syndecan 4)
- serpine1 (serpin peptidase inhibitor, clade E (nexin, plasminogen activator inhibitor type 1), member 1)
- sfrp5 (secreted frizzled-related protein 5)
- socs3a (suppressor of cytokine signaling 3a)
- spry4 (sprouty homolog 4 (Drosophila))
- tars1 (threonyl-tRNA synthetase 1)
- tbx18 (T-box transcription factor 18)
- tcf21 (transcription factor 21)
- timp2a (TIMP metallopeptidase inhibitor 2a)
- ube2ia (ubiquitin-conjugating enzyme E2Ia)
- wls (Wnt ligand secretion mediator)
- wnt2 (wingless-type MMTV integration site family member 2)
- yap1 (Yes1 associated transcriptional regulator)

Gene list: head morphogenesis
